Organism: Dictyostelium discoideum
Source: Gene Ontology annotations
Aspect: molecular function
Evidence codes: IBA biological aspect of ancestor; IDA direct assay; IEA electronic annotation

Genes annotated directly (2):
- alfA (hypothetical protein): enables, IDA PMID:1310316; IEA; IBA
- DDB_G0276661 (hypothetical protein): enables, IEA; IBA

GO term: alpha-L-fucosidase activity
Catalysis of the reaction: an alpha-L-fucoside + H2O = an alcohol + L-fucose.
Identifier: GO:0004560
Parent terms: is a fucosidase activity
Child terms with annotated genes: 1,6-alpha-L-fucosidase activity (1)
